Organism: Homo sapiens
Source: Rat Genome Database disease ontology annotations
Evidence codes: ISO sequence orthology

Genes annotated directly (1):
- IL6 (interleukin 6): treatment, ISO PMID:27106269

Disease: eclampsia
A pre-eclampsia characterized by the presence of seizures.
Identifier: DOID:13593
Synonyms: eclampsia in puerperium; eclampsias; postpartum eclampsia
Parent terms: is a pre-eclampsia
